# flutamide CTD 00005995

Organism: Homo sapiens
Source: Enrichr library DSigDB
Set type: genes related to a drug: targets, kinase assay hits, perturbation signatures and literature links
Resource: http://tanlab.ucdenver.edu/DSigDB/DSigDBv1.0/

Genes (33):
ABCG2, TNFRSF11B, CHEK2, INS, IGF1, ABCB1, ESR1, SRD5A2, CYP1A2, NR1I2, GSTP1, AR, EHMT2, IGFBP3, TDP1, CYP2C19, NKX3-1, GAS6, IGFBP2, AADAC, CYP2C9, CYP2D6, CYP3A4, GREB1, FSHB,
CYP19A1, FGF2, SCNN1A, CTNNB1, NFE2L2, LHB, AKT1, KLK3
